Organism: Homo sapiens
Source: Harmonizome dataset HuGE Navigator Gene-Phenotype Associations
Set type: phenotype
Association: gene-phenotype associations by automated GWAS curation
Measurement: genetic association by text-mining

Genes (9):
COL4A3, FCGR2A, FCGR2B, FCGR3A, FCGR3B, HLA-DPB1, HLA-DQA1, HLA-DQB1, HLA-DRB1

Gene set: Anti-Glomerular Basement Membrane Disease
A hypersensitivity reaction type II disease that is characterized by glomerulonephritis located_in kidney and hemorrhaging located_in lung. (Human Disease Ontology, DOID_9808)
